Set: NAT14
Species: Homo sapiens
Database: Enrichr library BioPlex 2017
Set type: proteins that physically interact with the named protein or belong to its complex
Resource: http://bioplex.hms.harvard.edu/

Genes (15):
C3AR1, CPVL, FUCA2, HEPACAM2, KCNA10, KCNC4, PEX19, SLC39A12, SLC39A5, SLC6A5, SLC7A1, TRDN, TSPAN5, UPK1A, VNN2
